Organism: Mus musculus
Source: singleCellBase
Tissue: Intestine

Markers, PMID 31019301 (5):
Cdk4, Mcm5, Mcm6, Mki67, Pcna

Cell type: Proliferating cells, Intestine
Papers: Single-cell transcriptomes of the regenerating intestine reveal a revival stem cell
